Therapeutic Target Database, clinical trial target

Drugs by highest clinical status
Phase 1: DSG3-CAART

Function: Component of intercellular desmosome junctions. Involved in the interaction of plaque proteins and intermediate filaments mediating cell-cell adhesion.
Synonyms: PVA; DSG3; Cadherin family member 6; 130 kDa pemphigus vulgaris antigen
Gene: DSG3
Target: Desmoglein-3 (DSG3)
